Organism: Homo sapiens
Source: Harmonizome dataset GAD Gene-Disease Associations
Set type: disease
Association: gene-disease associations curated from genetic association studies
Measurement: genetic association by data aggregation from genome-wide association and other genetic association studies

Genes (37):
- ACP1 (acid phosphatase 1)
- ALPL (alkaline phosphatase, biomineralization associated)
- APOE (apolipoprotein E)
- AR (androgen receptor)
- ARHGEF3 (Rho guanine nucleotide exchange factor 3)
- CALCR (calcitonin receptor)
- CLEC2D (C-type lectin domain family 2 member D)
- COL1A1 (collagen type I alpha 1 chain)
- CYP19A1 (cytochrome P450 family 19 subfamily A member 1)
- CYP1A1 (cytochrome P450 family 1 subfamily A member 1)
- CYP1B1 (cytochrome P450 family 1 subfamily B member 1)
- ESR1 (estrogen receptor 1)
- ESR2 (estrogen receptor 2)
- GC (GC vitamin D binding protein)
- IL1A (interleukin 1 alpha)
- IL1B (interleukin 1 beta)
- IL1RN (interleukin 1 receptor antagonist)
- IL6 (interleukin 6)
- LTA (lymphotoxin alpha)
- MTHFR (methylenetetrahydrofolate reductase)
- NOS3 (nitric oxide synthase 3)
- NR1I2 (nuclear receptor subfamily 1 group I member 2)
- NR3C1 (nuclear receptor subfamily 3 group C member 1)
- PPARG (peroxisome proliferator activated receptor gamma)
- RUNX2 (RUNX family transcription factor 2)
- SHBG (sex hormone binding globulin)
- TGFB1 (transforming growth factor beta 1)
- THSD4 (thrombospondin type 1 domain containing 4)
- THSD7A (thrombospondin type 1 domain containing 7A)
- TNF (tumor necrosis factor)
- TNFRSF11B (TNF receptor superfamily member 11b)
- TNFRSF1A (TNF receptor superfamily member 1A)
- TNFRSF1B (TNF receptor superfamily member 1B)
- TNFSF11 (TNF superfamily member 11)
- UGT1A1 (UDP glucuronosyltransferase family 1 member A1)
- VDR (vitamin D receptor)
- VEGFA (vascular endothelial growth factor A)

Set: osteoporosis, postmenopausal
Metabolic disorder associated with fractures of the femoral neck, vertebrae, and distal forearm. It occurs commonly in women within 15-20 years after menopause, and is caused by factors associated with menopause including estrogen deficiency. (Experimental Factor Ontology, EFO_0003854)
